Organism: Mus musculus
Source: miEAA, miRWalk Pathways mature

microRNAs (10):
mmu-miR-451a, mmu-miR-362-5p, mmu-miR-149-5p, mmu-miR-223-3p, mmu-miR-340-5p, mmu-miR-17-5p, mmu-miR-301b-3p, mmu-miR-124-3p, mmu-miR-9-5p, mmu-miR-19b-3p

microRNA set: mmu04610 Complement and coagulation cascades
